Relations of Homo sapiens PPT2-EGFL8 in curated interaction databases, through Pathway Commons

PPT2-EGFL8 interacts with HNRNPH1 (BioGRID) [PMID 26760575]; TRIM25 (BioGRID) [PMID 29117863].